Organism: Caenorhabditis elegans
Source: WormBase phenotype annotations

Genes whose perturbation gives this phenotype (1):
- let-327: (allele) WBPaper00001474

Phenotype: pale larva
Larva show deficiencies in chroma resulting in increased translucency.
Identifier: WBPhenotype:0000162
Parent terms: is a larval pigmentation variant; is a pale
